Organism: Mus musculus
Source: Gene Ontology annotations
Aspect: cellular component
Evidence codes: IBA biological aspect of ancestor; IMP mutant phenotype

Genes annotated directly (2):
- Casp8 (caspase 8): part of, IMP PMID:14657025
- Noc2l (NOC2 like nucleolar associated transcriptional repressor): part of, IBA

GO term: Noc1p-Noc2p complex
A heterodimer associated with 90S and 66S preribosomes. Predominantly, but not exclusively, nucleolar; involved in ribosomal large subunit biogenesis.
Identifier: GO:0030690
Parent terms: is a Noc complex; part of 90S preribosome; part of preribosome, large subunit precursor
